# protein targeting to vacuole

Organism: Candida parapsilosis CDC317
Source: Gene Ontology annotations
Aspect: biological process
Evidence codes: IEA electronic annotation

The process of directing proteins towards the vacuole, usually using signals contained within the protein.

Genes annotated directly (2):
- CPAR2_202380 (uncharacterized protein): acts upstream of or within, IEA
- VPS41 (Vps41p): acts upstream of or within, IEA

Further genes annotated to more specific terms (5):
APE2, VPS27, CPAR2_303960, RSP5, LKH1

Identifier: GO:0006623
Synonyms: protein vacuolar targeting; protein-vacuolar targeting; protein-vacuole targeting; vacuolar protein sorting
Parent terms: is a protein targeting; is a intracellular protein transport; is a vacuolar transport; is a protein localization to vacuole; is a establishment of protein localization to vacuole
Child terms with annotated genes: cytoplasm to vacuole targeting by the NVT pathway (5)
